Organism: Homo sapiens
Source: miEAA, miRPathDB GO Biological process mature

microRNAs (3):
hsa-miR-143-3p, hsa-miR-219a-5p, hsa-miR-628-3p

microRNA set: isoprenoid metabolic process
